Organism: Caenorhabditis elegans
Source: Gene Ontology annotations
Aspect: biological process
Evidence codes: IBA biological aspect of ancestor; IGI genetic interaction; IMP mutant phenotype

Genes annotated directly (8):
- rab-7 (Ras-related protein Rab-7a): involved in, IGI with sorf-2, sorf-2, sorf-1, sorf-1 PMID:26783301
- tbc-2 (PH domain-containing protein): involved in, IMP PMID:26783301
- nfm-1 (FERM domain-containing protein): involved in, IBA
- erm-1 (Moesin/ezrin/radixin homolog 1): involved in, IBA
- sand-1 (Vacuolar fusion protein MON1 homolog): involved in, IGI with sorf-2, sorf-1 PMID:26783301; IMP PMID:26783301
- bec-1 (Beclin homolog): involved in, IGI with sorf-2, sorf-1 PMID:26783301
- sorf-2 (Suppressor of organelle fusion 2): involved in, IGI with bec-1 PMID:26783301; IGI with rab-7 PMID:26783301; IGI with rab-7, sorf-1 PMID:26783301; IGI with sorf-1 PMID:26783301; 3 more
- sorf-1 (Suppressor of organelle fusion 1): involved in, IGI with sorf-2 PMID:26783301; IGI with sorf-2, rab-7 PMID:26783301; IGI with bec-1 PMID:26783301; IGI with rab-7 PMID:26783301; 2 more

GO term: positive regulation of early endosome to late endosome transport
Any process that activates or increases the frequency, rate or extent of early endosome to late endosome transport.
Identifier: GO:2000643
Parent terms: is a positive regulation of intracellular transport; is a regulation of early endosome to late endosome transport
Regulates: positively regulates early endosome to late endosome transport
